Organism: Homo sapiens
Source: Harmonizome dataset GAD Gene-Disease Associations
Set type: disease
Association: gene-disease associations curated from genetic association studies
Measurement: genetic association by data aggregation from genome-wide association and other genetic association studies

Genes (13):
- DES (desmin)
- TPM1 (tropomyosin 1)
- MYL2 (myosin light chain 2)
- MYL3 (myosin light chain 3)
- ACTC1 (actin alpha cardiac muscle 1)
- CYP11B2 (cytochrome P450 family 11 subfamily B member 2)
- TNNC1 (troponin C1, slow skeletal and cardiac type)
- TNNI3 (troponin I3, cardiac type)
- MYH7 (myosin heavy chain 7)
- TNNT2 (troponin T2, cardiac type)
- HLA-B (major histocompatibility complex, class I, B)
- PRKAG2 (protein kinase AMP-activated non-catalytic subunit gamma 2)
- MYBPC3 (myosin binding protein C3)

Gene list: hypertrophic cardiomyopathy
A form of CARDIAC MUSCLE disease, characterized by left and/or right ventricular hypertrophy (HYPERTROPHY, LEFT VENTRICULAR; HYPERTROPHY, RIGHT VENTRICULAR), frequent asymmetrical involvement of the HEART SEPTUM, and normal or reduced left ventricular volume. Risk factors include HYPERTENSION; AORTIC STENOSIS; and gene MUTATION; (FAMILIAL HYPERTROPHIC CARDIOMYOPATHY).. A condition in which the myocardium is hypertrophied without an obvious cause. The hypertrophy is generally asymmetric and may be associated with obstruction of the ventricular outflow tract. (Experimental Factor Ontology, EFO_0000538)
